Organism: Homo sapiens
Source: Harmonizome dataset Allen Brain Atlas Prenatal Human Brain Tissue Gene Expression Profiles
Set type: tissue
Association: gene-tissue associations by differential expression of gene across tissues
Measurement: gene expression by microarray

High expression (1325):
MRPL37, VPS37C, ADAM11, ZNF233, SLC22A4, NRG2, DYNLL1, VXN, DCAF11, NUP93, VSTM4, SPRYD3, FAABTP, KCNIP2, NIT2, XK, MC3R, PPP3CA-DT, SIDT2, LRCH4, FCRLB, SH3BGR, CTSA, PM20D1, COPS6,
CDK9, CACNB1, APEH, PTPRA, MECR, AP2S1, COQ6, ADGRE3, DGAT2L6, DUSP5, VPS52, KCNH3, SCP2D1-AS1, EREG, HYKK, HTR4, TBC1D7, PEDS1, ST18, CRACDL, SLC17A7, WSCD2, APBA2, ZC3H14, MOSMO,
GEMIN8P4, GBA1, OR2M3, FAM131A, FAM131C, DGKG, ARPC2, C19orf47, TRPC7, EXTL1, LNX2, NIP7, ELOVL3, ADAMTS2, TK2, NAGPA, MAPRE3, ZFAND2B, LINC01590, STARD4, NACC1, CFLAR, MPI, SCHIP1, PELP1,
MSANTD2, USF1, LHX3, QTGAL, XPNPEP1, TPSG1, PFKM, HOXC4, FCSK, S100A10, SVOP, ABCB8, DXO, POMT1, KPTN, SCYL2, APOLD1, LOC728743, IDH3G, ERGIC1, FOSL2, CHAC1, CSN1S1, FAM234A, MNX1-AS1,
TIPE3, ADI1, ATRIP, SLIT3, ACY3, CAV3, REEP6, PRKAR1B, CALM3, ACADS, NDUFA9, TOMM40L, ELMO2, NELL1, EXOC3L4, HCN1, C16orf95, SNAP25, CARMIL3, TFR2, PLPP4, IDS, PAQR9, CHRM5, EGR4,
LOC339352, AK5, ABCB9, ERI3, PTK2B, GSS, PPP6R2, LOC401913, ZDHHC7, HCN3, CEP15, MPZL1, TYW1, SLC39A3, LRAT, TDRD9, DHCR24, TBC1D8B, B4GALNT1, SEZ6L2, CAV1, ADISSP, POLR3K, NRIP3, TNP1,
TRADD, LATS2, GCNT1, ACOX3, CDK5, ACOT8, HPCA, CAV2, C2CD2L, TSLIG3A, OR52L1, TMEM82, RHCE, KLHL12, LCNL1, PICK1, KIRREL2, IPPK, ZDHHC23, RBM46, HLA-DRB3, SIRT5, ITGA3, TMEM182, ICAM5,
GRHL1, SSC4D, IGSF8, PRRT1, SERPINA1, KLF8, RHO, KLRF1, NPRL3, CPNE2, ST3GAL2, SULT4A1, LANCL2, PDHB, PLA2G4C, AADAT, HYCC1, GUCA1A, PACC1, ANKS1B, CAPN1, SMURF1, TRAPPC9, FAM163A, OR2L3,
NTRK3, STK16, GPR155, GABRG2, SLC68A1, ACTR3C, CHPF, SMIM43, LGMN, DNPEP, CLDN25, PVT1, CADPS2, ANKEF1, MRPL49, AKAP11, UCK1, SNUPN, NRBP1, VILL, SERAC1, RNF148, PPP4R4, LDHA, CRYGD,
HSF4, ACTR3, HSD11B1, GDF1, RSPH9, CLEC4D, SIMC1, EFL1, LINGO1, RNF112, ADGRB2, HYOU1, GOLGA7B, PDXP, RRP7BP, LOC440434, ARSF, LAMTOR1, PIK3CD, SLC7A4, NR3C2, MROH3P, ARHGDIA, COL24A1, PRKCA,
SPTBN4, ASNS, RRP7A, CXCL6, ACSS2, MAPKAPK5-AS1, TMEM205, B3GNT9, PCOLCE2, CLDN8, ABHD12, TMEM215, ZNF517, ACOT2, TANGO6, PRM3, WASHC3, FEM1A, RBMY1A3P, CCDC106, GRB2, LHFPL1, NABP1, TKFC, SERTM1,
CEP85, HLA-DRB4, NBEAL2, CHODL, ATP8A2, ZNF837, ARHGEF9, VPS39, TLL2, POLR2F, MAPKAP1, OCA2, HSD17B12, LAGE3, CYB5R2, DCAF4, GTF3C1, NPBWR1, INSYN2A, RBAKDN, LMAN2L, FAAH, BNC1, SVOPL, GMPPA,
ABCA17P, RELB, ZFYVE1, RHOH, ANKRD16, CYP2E1, NAA60, DGAT2, DHCR7, DENND6B, GBA1LP, SLC43A1, OR2L2, LOC644172, NMRK1, RASAL1, MAGEH1, GPAA1, MRPS10, ATP5MC1, STX4, FKBP1A, PNPLA6, DTD1, NUDT18,
YARS2, PSTPIP1, MPV17L, ARL17B, SEZ6L, COG8, CRAT, NDUFAB1, LANCL3, TMEM121, SPATS2, FGG, LINC03042, KIT, FMNL1, LOC100132319, ZSCAN4, SRD5A3, SEC61A2, ARRDC1, MRPS12, PTPRG, MYH1, AP2A2, AHR,
ITPKA, FAM162A, ATP6V1A, MRPL41, PEX16, BAG3, SHE, DDX25, TESC, GFUS, TBC1D22B, EPHA2, TRPC4, ELK3, NISCH, PPP2R3A, SLC27A4, PP12613, FCRL3, PNMA6A, USP18, ZFP64, BYSL, LOC254028, PAX9,
TMCO6, PDK1, CHN1, SEC22C, MAPK14, RRP12, PHYHIP, L3MBTL1, ARPC1A, PARVA, CORO2A, DECR2, PRLR, FKBP4, HRH1, TCP10L, HGSNAT, MIF, AMACR, ZSCAN5B, PAOX, MAP2K4, ASPG, PMVK, CFAP157,
DMRT1, MXRA5, CHST8, TBCD, CCN2, NUDT3, NDRG3, ALKAL1, CXorf58, YJEFN3, C1QTNF3, GNRHR2, OR7E91P, STIM2, HOMER1, GLRX5, DDB2, HLA-DRB5, RDH11, PTGR2, CHID1, DOK6, ZNF835, CAMK1G, SLC25A11,
KCNN1, CBX6, NRP1, PIM2, COL22A1, PAEP, FZR1, CDH1, GALNT18, ADAT1, INTS5, HMBS, NPTXR, SERPINA10, PKM, PCCB, WDR25, RBP4, PGBD5, FUOM, ANKRD45, GABRA5, GCKR, CLCN6, IGKV1D-8,
TJAP1, LSM10, ARMC10, TMOD2, MARCHF4, ITGA4, SKIC2, YKT6, BTNL9, MFSD12, LAIR2, PRNP, SSTR5, BDH1, RGS14, PRPF40B, CCDC185, RIPPLY3, SHBG, JMJD4, MSTO1, COQ7, HLA-DMB, HPS1, EPB41L3,
MOCS2, RYR3, TMEM53, HLA-DRB1, PIP4P1, MRPL4, FILIP1, IFT172, FAR2, MGAT4B, CLPTM1, IL5RA, HS3ST2, ACLY, HARBI1, SPRN, DUSP18, RUBCN, NDUFV1, MCRS1, BCS1L, C1QTNF2, USP5, STARD3, EI24,
ATXN7L3, SLC25A1, TMCC2, PPP1R9B, ACOT4, CCT7, OR51B5, TRIM8, CDIPT, SORT1, MAOA, DPP6, TUSC1, CHRNB4, KIF25, SPIN2A, ASB6, SGSM3, PGAM5, GFRA4, RAD51B, COX10, NHERF4, MUC3B, ATP1A4,
CNTNAP1, PTGFR, PTPRN, KLHL2, SYT5, SLC25A4, YWHAB, SMYD3, ERRFI1, R3HCC1, FDXR, BAP1, ZNF335, MTX1, VIT, ZFYVE9, FGFR2, MYCBPAP, PHF23, MAP4K2, HOXB13, HARS1, LETM1, OSCP1, HSPB9,
SLC51A, NAAA, B3GNT1, DPH2, TSPOAP1, AQP3, PNMA1, NAA80, SIN3B, DHX37, APBB1, SMAP2, AIMP2, LOXHD1, LINC00593, ATP11C, TRIM14, GFOD1, PPDPFL, GLIPR2, TMEM59L, TRAF4, COQ10A, SH3GL3, DLK2,
RABIF, SLC2A3, ABCA7, IGF2R, MICU1, LORICRIN, TUBBP6, CFAP97D1, ATP2A2, LINC00472, PLOD3, MAGED1, PSMA6, MARS1, C17orf67, SUSD4, NECTIN1, CPT1C, ACAD9, SLC35B1, CCL3L1, PCBP1, SLC22A16, SCRN1, DDX43,
STXBP5L, SCFD2, CCDC13, SNCA, APLF, LMO1, INO80E, SEC61B, METRNL, SLC24A3, CRACR2B, PTGER4, ACOT12, ZNF174, DYNLRB1, KCTD6, FBXO44, GPS1, CAPNS2, ANAPC2, ATP2C1, CRELD1, LOC100272216, TKTL2, PYCR3,
BSCL2, XPO6, ATP2A3, REC8, FAHD1, MARCHF1, SIL1, HK1, ACP2, P4HA3, EBNA1BP2, TEX261, UQCRC1, TBC1D25, MYH2, FASTK, SMPD1, TBPL1, NHP2, PCYOX1, GALC, GLYCTK, RRP36, FERD3L, B9D1,
IQCJ, NDUFS1, VHL, UGT2B11, TM7SF2, LINC00473, RNASE10, GBF1, CAMK2G, ARPC4, P4HA2, ADAMTS3, MAOB, ZBTB16, IGSF23, MCU, STK32C, ETV1, SLC19A1, PIN1P1, TIGAR, FA2H, RRAGA, ILDR2, PTRH1,
AKR1E2, ARRDC2, SLC51B, ABHD2, ABHD6, KAT2A, CTU1, ATP13A1, RRM2B, TMEM74, TSNAXIP1, CAMK1D, TSPAN19, IDO2, RNF32, NEBL, TP53BP1, DPYSL5, CHMP1A, NIPSNAP3A, FASTKD4, KLHDC4, MAST3, CARS2, CFL1P1,
GTPBP6, NTS, HDLBP, DENND10, C1QTNF9, SEMA4F, PRMT7, NAGK, BRPF1, MEIG1, DHDDS, PEX7, WWP2, CRYGA, SSU72P1, KIAA0319, PXMP4, PLCB2, FARSA, RAB29, FAM3A, NALF1, NDUFB9, SH3RF1, NAB2,
RNF6, HERC2, FCHSD2, EFNA3, HCG4, DIO3, NDUFA11, FBXW12, LDHC, LZTR1, NRBP2, IL20RB, RAPGEFL1, RNF40, NIPA1, CDC42EP2, PPM1M, PNPLA4, DDN, CFAP91, ARHGEF25, IGHG4, TBCB, LINC01547, DIRAS1,
TRIM11, MED8, VMAC, PCDHB10, MRPS34, MS4A13, BCKDK, ZGPAT, APOBEC3A, UNC5A, SLC52A2, ACAT2, TRO, AK4, COMP, GDI1, MAP1LC3BP1, ARPC3, CAMK2A, TDRKH, C6orf136, EIF4H, NDUFC2, ELP3, UBP1,
XKR8, TMEM8B, SETD3, DNAJC5, ACTR3B, EAF1, CLPB, DMGDH, CHMP4A, NOP14, LOC100130357, IMP3, TCTA, PAPSS1, DDX28, LIPE, CAPN14, RAB40C, MTHFD1L, LTO1, ZFTRAF1, PRKG2, TRIB3, AMN1, SEPHS1P1,
LOC100288570, TMEM70, TBC1D9B, NSG2, DNAAF10, KCNN2, YARS1, POPDC3, MRPL24, SLC45A1, OVGP1, NDST2, GPHRB, DDX41, BMS1P12, KRT24, HIGD1C, RAVER2, PRLHR, NPR2, DAGLA, MICAL2, SLIT2, EXOSC7, OSBP2,
ECHDC3, PKP2, COG1, NUDT16L1, RABGAP1L, SLC2A9, TNFAIP1, ATP5PD, PARVB, TMEM268, MRPL18, SLC25A22, TMEM233, ADAM23, ZNRD2, CYB5R5, OSTF1, SSUH2, ZNF488, CCZ1B, CYLC1, KLC4, PRKCG, CLCC1, FN3K,
TREML1, GJD3, MYADML2, PRECSIT, BTD, HIGD1A, EPN2, ABHD8, CARNS1, SHPK, TMEM132A, UCK2, NOCT, TNFRSF10B, ANO10, EMC8, ZNF593, CPNE8, KDM4C, ADARB1, TUBB3, LRPAP1, MMS19, C1QTNF9B, LRRN2,
MFSD6, DALRD3, TM2D2, NPTX1, DUSP3, OGG1, C14orf132, IL12RB2, DPY19L2P4, CHRD, LOC643923, HAX1, HTR3A, B9D2, SEMA4D, CLNK, NATD1, SPHKAP, B4GALT5, PFKFB4, ZER1, RAD51D, CLTCL1, SDHCP2, CLMN,
VARS2, PDYN, NSMF, C9orf40, PTPN5, MIR663AHG, ADGRG5, SPIN2B, SULT2B1, BRD2, ADAMTS17, KIFC3, POP5, PITPNM2, ATG9A, DDX21, HAGHL, PREP, DDX19A, HDHD3, ALPK1, PCDH8, NSUN2, FGF10, DYNC1H1,
GPR162, EPHX1, ARHGAP22, IDH1, AKIP1, STX3, CRYM, TCEAL4, COQ10B, SDHC, PTP4A2, KCNAB1, CSTPP1, SGCG, KIF5A, FBXW9, TUBA3E, SREBF2, ELOC, ATP13A2, SLC16A2, PSMB2, CHRNE, CCDC71, FOXD4L3,
ALG1L1P, NEURL1B, FAIM2, SLC6A19, DYNC1LI1, GPI, FDX2, CCDC78, DNAH6, NR4A3, TIMM21, HUS1B, FER1L5, GPAT4, PPP2R5D, ZNF497, CD96, ACVR1C, UBE2K, PTPDC1, NCOA1, TMEM120A, ALG1, SHISA5, FSCN1,
TAFA3, LOC100127886, SMPD3, SIPA1L1, ZNF215, LOC441228, PWP2, TVP23A, TPM3P9, DACH2, NCLN, ACSL1, SAT2, ATP1B1, NMNAT1, LSM3, RETREG2, LOC729603, ZZEF1, STX1A, BCAM, BTRC, PJA1, OR14I1, PRAMEF1,
CHSY3, TSPYL5, USP41P, CKMT1B, VMA12, RTN4IP1, FBXO47, NAPRT, WDR13, SNHG28, DOLK, AVL9, JAKMIP3, ERLEC1P1, ENTREP2, ERG28, DNAJC6, FOXRED2, LCT, ZDHHC24, RXRG, TPD52, THBS4, KCNA1, MARVELD1,
HOMER2, STK11IP, ZNF408, GDA, CSK, RCBTB2, WDR77, DAW1, MORN3, PNKP, EHBP1L1, BABAM2, TATDN3, TRUB2, RAB5IF, CIAO2B, PCYT2, EFR3B, BFSP2, CLCN4, TRAF3, OBSCN, GFPT2, LINC00937, PNO1,
ALPK2, ST3GAL4, RRAGC, MAPK8IP1, NECAB1, TAMM41, GRID2IP, GYS2, SNN, MAPK8IP2, CTAGE11P, AGRN, ADAP1, ZNF365, SLITRK4, MZF1, EIF5A2, SPRR2G, DPP3, PRUNE2, TECPR1, KCNS1, ANKRD29, GYPE, CRYBG1,
COPS3, VPS53, TRMT2A, CLIP3, MTCL2, ZNF773, TADA3, CXCR5, GAS2L1, TSFM, TP63, TRAPPC5, CYB5D1, RNH1, BASP1-AS1, SLC7A14, CYSTM1, PARD6A, PPAT, TRIM17, RAC1, TXNDC17, MED16, SPATA17, D2HGDH,
PPP1R7, EIF4E3, PAQR4, COL4A4, GPR137, FREM2, TSPAN8, UPRT, KLHL5, ACTR3BP2, DCAF6, NEU3, SCAND1, LOC100131315, CPLX2, JAK1, FLCN, RABGGTA, PSMD1, PLPP2, ITPA, PRXL2B, RAI1, ZNF710, SGSM1,
REPS1, TUBAP2, MTCH1, CCDC32, GIT2, UBE2MP1, LSM4, CYB5R1, FLVCR1, MVK, CPNE4, CDIPTOSP, ZDHHC14, PLPPR1, NDUFAF3, PIGT, TM7SF3, CHKB, CTPS1, VCL, PPP1R14C, SH2B3, B3GALNT1, BHLHE22, MUL1,
CYP2U1, ZNF668, TIMM44, TSPAN7, ANKRD39, SELENOW, RBCK1, CAPZA3, ATF7IP2, PRSS16, TNFSF4, CABYR, MATCAP1, LARS2, PEX39, NPY1R, LOC100287015, TACR2, TRAPPC3, MOCS3, RARRES1, STK11, TPM3, GRK2, SPHK2,
ADAMTSL3, IMP4, IL1R2, LRFN3, SANBR, GOLGA1, OVCH2, LRRC73, NDST4, POU3F1, OTUB2, AIFM1, PSMB5, RABGEF1, CERS1, GGT7, LRRTM1, CEBPA, DMTN, DKFZp434L192, CXADRP3, VPS16, SLC25A14, RIN1, DIS3L,
FKBP9P1, FNDC3B, TRPA1, SPICE1, NOP16, CHD5, MANSC1, PPP5C, DDX56, HAUS2, ZNF613, ELK1, WDR83, SLC35F6, NBL1, NT5DC3, ATG2A, CCN3, RRAGB, SLC41A2, ZBTB20, ADAMTS8, ADAM22, FARSB, SEC14L1,
SSTR2, ST6GALNAC5, ATP6V0C, CTDP1, WARS1, TIMM17A, L2HGDH, KCNT2, ARMC9, SYBU, DRD5, OXCT2, SAFB2, C10orf53, SDK1, ZFYVE19, PSME3, SRRD, LARGE1, CDK17, SFXN3, STXBP3, SLC61A1, VPS33A, EDC3,
HBEGF, MRPL55, LENG8, HMGCS1, TAF6L, SLC43A2, LARP6, COG5, CASR, HMGXB3, SMPD2, GRIK4, VDAC2, RUSC2, AHCY, PCDH20, F12, FAM78A, CCZ1, MAPK11, ANKDD1A, TAP2, TMEM106C, METTL6, C12orf71,
KATNAL2, MTCH2, KLHL42, MAP2K1, MSGN1, MSH4, LOC441052, DHX58, SIDT1, UQCRFS1, LOC728392, MED27, PSAP, FBXL22, SLC66A2, CLUH, CYB561D2, PAX8-AS1, PROK1, PIN1, LINC02877, ABRACL, PTPRU, WDR86, WDR54,
PSMG1, ADCK2, MTLN, NME7, DNAJC28, TCP10L3, TM9SF1, SYAP1, PPIC, AHNAK2, KIAA0930, NADSYN1, DRAP1, GUSBP5, SLC16A11, RASL10A, UBL7, YRDC, TMPPE, WFDC2, NPM3, SLC27A2, GIT1, ROGDI, LOC284242

Low expression (288):
SSX3 NAA16 XIRP2 LOC653653 CTNNA1 DNMT3B PITX2 ZNF217 SKOR1 CDC14C ASS1 RPL31P11 RPLP1 LOC645752 GBP7 PDCL2 RPS11 PLA2G4A SLC22A20P PDE9A CCL17 SLC1A7 ROBO2 REG4 RPL11
GLUL TRIB2 ASB18 ZNF484 XAGE3 DHRS4-AS1 MYADML CYP3A5 VSIG1 DNAI1 MIR646HG KRT13 CYSLTR1 CHDH ARNT MTUS1 CD86 PSMB11 FNBP1 LHFPL6 RETNLB RPS6KA5 SEPTIN6 FRS2 SNAPC1
ADAM33 AP1S2 YBEY CCDC68 GPX1 NINL CLEC7A FZD3 FOXD1 CTSZ EEF1A1P9 PDCL3P4 ATP10B ZNF763 TTTY6B TBL1Y S1PR4 TRIM66 ELN TTC32 NLRP8 MTCL1 PNRC1 TAS2R9 ALX3
ABCA8 RASSF5 TEKT4 ESPN TNK1 TSPAN6 CD53 IRX5 PLA2G1B LRIT2 JHY PARP14 MEIS1 PREX1 URI1 JMJD1C-AS1 GLCE LINC01312 PCDH11X RPL14 DHRS7 LINC00687 LRRC52 REST SOCS3
H2AC6 MDFI KLK11 ADCY7 ONECUT2 RC3H1 TRIB1 GJC3 FBXO32 SKA2 KCNJ2 GPX1P1 CRNDE UGGT1 ASCL1 ROCK1 LSM6 ABT1 BARD1 POU3F2 FHDC1 ATXN1 RPL35A SRRM5 PPIL4
SERPINA6 MACROH2A2 FJX1 RPS21 KDM3A TMEM245 CUX1 SPATA1 FDCSP CHD7 CHAT MS4A12 HMGB3 MS4A6E CDKN2A-AS1 RPS20 P2RX3 DCBLD2 PTTG1IP H3-3B KMT2E PRY2 ACVR2B ERBIN HTR3B
RPE65 ATP8B2 KLHL28 OR51F1 RPL13AP5 ALX1 LPA SAMD11 FABP7 LOC730183 C8orf74 KRABD5 TENM1 ANG TCF7L1 TMEM44 DEPTOR GLUD2 UNK TMEM216 SLAMF7 IRAK3 ATP1A1-AS1 OSBPL9 MMP13
BDP1 ADAMTS9 SELP C17orf75 HAUS5 TSEN15 ZNF800 H3C2 RPL13AP6 GLUD1 LOC440311 FAM47B SPATA31E1 RB1 KIAA0319L RASGRP1 ARHGAP6 BAZ2B JADE1 LOC284648 RPS4Y2 UBE2G2 ARHGAP18 LAMC2 ELOVL1
NOBOX DEK SLC14A2 IL16 HTATSF1 RHBG KRT16P2 CCL15 AP3B1 HJV RIPK3 PADI6 ANKRD36BP2 DACT2 ZNF442 ASGR2 ICAM4 DNAH11 RPL21 OR8G1 SPDYE1 RPS8 KLHL31 FKBP6 RAB37
GPR137C TOX H3-5 ABCA1 C2CD5 UBTFL1 AASS IQCF2 DUT ANKRD36B RIMOC1 CASQ1 POLD3 KCNV2 PRM1 TAS2R10 TFF1 PLEKHG4B CAPZA1 ADAM7 C4BPB FOLH1B FLACC1 KIAA1958 DOCK2
FLJ34521 ABCG1 GSN FBXO34 KDM5A TRMT13 OAS1 ELF2 FCER1A DAND5 STAG2 RASSF10 PPP1R27 ABCA12 IL37 BROX ZC3H6 KRABD2 GDPD3 ZNF683 ITFG2 LOC648771 COL9A2 LILRA1 GDF6
BMP5 MGP MIS12 SPAM1 MMP19 ESM1 ITGAL STX16 FAM47C MYBPC3 CMTR2 CCSER2 ZCCHC8

Set: stratum pyramidale of rostral CA1
